# osteogenesis imperfecta type 6

Organism: Rattus norvegicus
Source: Rat Genome Database disease ontology annotations
Evidence codes: ISO sequence orthology; ISS sequence or structural similarity

An osteogenesis imperfecta that has material basis in mutation in the SERPINF1 gene on chromosome 17p13.3.

Genes annotated directly (1):
- Serpinf1 (serpin family F member 1): ISO from CTD; ISO from OMIM; ISO from ClinVar PMID:16199547; 1 more

Identifier: DOID:0110350
Synonyms: OI6; OI, type VI; osteogenesis imperfecta, type VI; SERPINF1-RELATED CONDITION
Parent terms: is a monogenic disease; is a osteogenesis imperfecta
